DUOXA2 (Homo sapiens): relations recorded in curated interaction databases

DUOXA2 interacts with ADGRG1 (BioGRID) [PMID 33961781]; ASIC1 (BioGRID) [PMID 33961781]; CBFB (BioGRID) [PMID 33961781]; CCPG1 (BioGRID) [PMID 33961781]; COQ8B (BioGRID) [PMID 33961781]; CPT1A (BioGRID) [PMID 33961781]; DNAJB9 (BioGRID) [PMID 33961781]; DNAJC16 (BioGRID) [PMID 33961781]; DNAJC19 (BioGRID) [PMID 33961781]; DUOX2 (IntAct) [PMID 25761904]; ECE1 (BioGRID) [PMID 33961781]; ECPAS (BioGRID) [PMID 33961781]; ENTPD7 (BioGRID) [PMID 33961781]; GLRB (BioGRID) [PMID 33961781]; GPM6A (BioGRID) [PMID 33961781]; GPRC5C (BioGRID) [PMID 33961781]; HLA-F (BioGRID) [PMID 33961781]; KDELR3 (BioGRID) [PMID 33961781]; KIRREL1 (BioGRID) [PMID 33961781]; LMAN2L (BioGRID) [PMID 33961781]; LNPEP (BioGRID) [PMID 33961781]; LRRC8E (BioGRID) [PMID 33961781]; MAGED2 (BioGRID) [PMID 33961781]; MAOB (BioGRID) [PMID 33961781]; MFAP3 (BioGRID) [PMID 33961781].
DUOXA2 interacts with MSI1 (BioGRID) [PMID 33961781]; MTX2 (BioGRID) [PMID 33961781]; MZT2B (BioGRID) [PMID 33961781]; OCLN (BioGRID) [PMID 33961781]; ODR4 (BioGRID) [PMID 33961781]; PEX3 (BioGRID) [PMID 33961781]; POLD3 (BioGRID) [PMID 33961781]; PRKAR1B (BioGRID) [PMID 33961781]; PSEN1 (BioGRID) [PMID 33961781]; RNF149 (BioGRID) [PMID 33961781]; SAMM50 (BioGRID) [PMID 33961781]; SLC25A4 (BioGRID) [PMID 33961781]; TIMMDC1 (BioGRID) [PMID 33961781]; TM9SF1 (BioGRID) [PMID 33961781]; TMED1 (BioGRID) [PMID 33961781]; TMEM106C (BioGRID) [PMID 33961781]; TMEM131L (BioGRID) [PMID 33961781]; TMEM209 (BioGRID) [PMID 33961781]; TMEM30A (BioGRID) [PMID 33961781]; TMEM67 (BioGRID) [PMID 33961781]; TMEM87A (BioGRID) [PMID 33961781]; TMEM9 (BioGRID) [PMID 33961781]; TMX4 (BioGRID) [PMID 33961781]; UFSP2 (BioGRID) [PMID 33961781]; VRK2 (BioGRID) [PMID 33961781].
DUOXA2 interacts with WLS (BioGRID) [PMID 33961781].
DUOXA2 is affected by FAD(3-) (IntAct) [PMID 14681455, 25761904]; calcium(2+) (IntAct) [PMID 14681455, 25761904]; heme (IntAct) [PMID 14681455, 25761904].
DUOXA2 is in a complex with DUOX2 (IntAct) [PMID 14681455, 25761904].